# NOMO-1

Organism: Homo sapiens
Source: Harmonizome dataset COSMIC Cell Line Gene Mutation Profiles
Set type: cell line
Association: gene-cell line associations by mutation of gene in cell line
Measurement: gene mutation by data aggregation

Genes (448):
AARS1, ABCA12, ABCA13, ABCB4, ABCC4, ABCC8, ACOD1, ACOX2, ADAM17, ADAMTS12, ADAMTS13, ADAMTS14, ADAMTS7, ADGRE1, AEN, AFF2, AFF4, AGA, AHNAK2, AKAP11, AKAP9, AMBN, AMZ1, ANAPC5, ANKRD36,
ANKRD45, ANXA2, APOBEC2, ARFGEF1, ARHGAP44, ARHGEF10L, ARSD, ASXL1, ATAD5, ATG2A, ATP2A3, BAHCC1, BAIAP2, BCAT1, BICRA, BID, BIRC6, BMS1, BRF1, C3, CA3, CACNA1C, CACNG6, CAMKK2, CAMSAP1,
CAPS2, CASP10, CCDC144A, CCDC80, CCL28, CCT6B, CDKN1B, CEACAM18, CELSR1, CEP162, CHAT, CHD1L, CHD6, CHD9, CIAO1, CIC, CLDN14, CLN6, CMIP, CNDP1, CNDP2, CNKSR1, COBLL1, COL14A1, COL6A6,
COL7A1, COPA, COPS2, COQ10A, COQ10B, COQ7, CPXM2, CRNN, CRYBG1, CSMD1, CSMD3, CUL9, CYP21A2, DBF4, DCAF16, DCDC1, DDN, DDX41, DDX56, DENND4A, DGCR6, DGKD, DGKG, DHX58, DHX8,
DLG2, DLL4, DMXL1, DNAH1, DNAL1, DPPA5, DSCAML1, DTX4, DUS1L, DUSP12, DUXA, EBF1, EDN3, EFR3A, EFTUD2, EGFL8, EGFLAM, EP300, EPB41L4A, EPN3, ERAS, ETAA1, FAABTP, FAM185A, FAM186B,
FANCM, FASN, FAT3, FAT4, FBN2, FCGBP, FGFBP3, FHOD3, FLG, FMO4, FOXC1, FTSJ3, GAK, GAPVD1, GDNF, GGT7, GLDN, GNB1, GNB3, GOLGB1, GPAM, GPR155, GPSM1, GRIK1, GRM5,
H2AC21, H4C7, H6PD, HAS1, HCFC1, HDAC1, HECW1, HHAT, HIVEP1, HLA-C, HMOX2, HTRA2, HYAL4, HYDIN, IGSF3, INPP5B, IQCE, ITGA1, ITIH5, ITPR3, JDP2, KCNH5, KDM1B, KDR, KHDC1,
KHDC1L, KIAA1671, KIDINS220, KIF17, KIF20B, KLHL40, KMT2C, KMT2D, KMT5C, KRAS, KRI1, KRT32, KRTAP9-4, KRTCAP3, LAMA5, LANCL1, LANCL3, LARGE2, LCMT1, LCT, LGI3, LHFPL5, LMTK2, LNP1, LONRF1,
LPA, LRRC32, LRRC41, LTB4R2, MAF, MAGEA12, MAP3K13, MAP6, MAPK7, MARS2, MCM4, MDN1, MED12L, MED17, METTL8, MEX3D, MGRN1, MIA, MKI67, MLLT1, MMEL1, MPG, MPRIP, MRPL16, MRPL20,
MRPL47, MRPL58, MS4A4E, MSH2, MSTO1, MTM1, MTUS2, MUC12, MUC4, MYO1D, MYO5B, NAALADL2, NACAD, NAIP, NAPRT, NASP, NAV3, NBEAL1, NEB, NES, NGDN, NIF3L1, NIPAL4, NLGN3, NLRP13,
NMUR1, NOL4, NOL8, NOTCH4, NOX5, NPFFR2, NSFL1C, NTM, NUP35, NXF5, OAS1, OASL, OBSCN, OR2L3, OR2L8, OR4D5, OR5L1, OR8H2, OSGEP, OTOGL, OVGP1, PALB2, PAPOLG, PATJ, PBX3,
PC, PCDH1, PCDHA5, PCDHB11, PCDHB5, PCDHGA7, PCDHGA9, PGAP6, PGGHG, PHKA2, PHYKPL, PLEC, PLEKHA8, PLIN4, PLIN5, POLA2, POLQ, POLR3B, POM121L4P, POMT1, PPP1R1B, PPP6C, PPP6R2, PRAG1, PRDM13,
PRDX5, PREX1, PRLR, PRPF6, PTGS2, PTPN23, PYGM, RAD21L1, RAD51, RBKS, RBM10, RBM12B, RBM23, RBM43, RBM7, RC3H2, RELT, REV3L, RFPL2, RGPD4, RHBDF1, RIMS1, RNF103, RNF149, RNF168,
ROCK1, RRP12, RTKN, SACS, SCAF4, SCN2A, SEC24A, SEC63, SEL1L2, SEMA3F, SERINC4, SERPINB13, SF3B1, SI, SIK1, SIKE1, SLC16A2, SLC22A14, SLC22A8, SLC25A31, SLC25A34, SLC26A3, SLC26A4, SLC28A1, SLC2A11,
SLC30A4, SLC43A3, SLC5A2, SLC9A6, SLC9C1, SLX4, SMARCA4, SMG1, SMG7, SOBP, SPDYE3, SPTB, SRL, ST6GALNAC4, ST6GALNAC6, STAB1, STK36, STOX2, STRA13, SUPT6H, SYDE2, SYNM, TAF1L, TCF7L2, TCP11L2,
TDRD9, TENT5A, TFCP2, TFRC, TG, THOP1, TIMM8B, TLN1, TLR2, TM4SF5, TMED2, TMEM119, TMEM164, TMEM62, TMPRSS13, TMPRSS4, TNFSF9, TNXB, TP53, TPM1, TPO, TRIB3, TRIM16, TRIM28, TRNT1,
TRPC7, TSC22D4, TTBK1, TTLL5, TTN, TUBB2B, UBASH3A, UBR4, UBXN11, UNC5A, USP50, UVSSA, VEGFC, VPS18, VPS8, VWA2, VWA8, WASHC2A, WASHC2C, WNK1, WNK2, WNT10B, WNT8B, WSCD2, XIRP1,
YIF1A, ZC2HC1C, ZDHHC3, ZFHX3, ZFP36L2, ZFPM2, ZFYVE9, ZNF205, ZNF337, ZNF354A, ZNF410, ZNF432, ZNF540, ZNF559, ZNF609, ZNF616, ZNF710, ZNF721, ZNF775, ZNF862, ZNF91, ZNG1A, ZSCAN5B
